Organism: Rattus norvegicus
Source: Gene Ontology annotations
Aspect: molecular function
Evidence codes: IEA electronic annotation

Genes annotated directly (1):
- Cyp4f1 (cytochrome P450, family 4, subfamily f, polypeptide 1): enables, IEA

GO term: 5(S)-hydroxyeicosatetraenoic acid dehydrogenase activity
Catalysis of the reaction: 5-hydroxy-(6E,8Z,11Z,14Z)-eicosatetraenoate (5-HETE) + reduced [NADPH-hemoprotein reductase] + O2 = 5,20-dihydroxy-(6E,8Z,11Z,14Z)-eicosatetraenoate (5-oxo-ETE) + oxidized [NADPH-hemoprotein reductase] + H2O + H+.
Identifier: GO:0097265
Synonyms: 5(S)-HETE dehydrogenase activity; 5-HETE dehydrogenase activity; 5-hydroxy-eicosatetraenoic acid dehydrogenase activity
Parent terms: is a oxidoreductase activity, acting on the CH-OH group of donors, NAD or NADP as acceptor
